Organism: Homo sapiens
Source: GeneSigDB
Tissue: Leukemia
Study organism: Human
Platform: affy_U133Plus2
Source paper: PMID 16527891, Table11

Genes (20):
AKAP12 ARPP21 COCH DENND2D DLK1 EBF1 GIMAP6 GNPDA1 GPR176 IFIT1 IFITM1 IGHV5-78 MME PAX5 PTH2R RAB27B SHISA2 SIK1 VPREB3 XK

Signature: Leukemia_Pellagatti06_20genes
Table 1. The 10 most up-regulated and the 10 most down-regulated genes in CD34  cells of patients with MDS The genes are ranked by number of patients showing up-regulation (ratio   2.0) or down-regulation (ratio   0.5). The breakdown according to FAB subtype of patients showing up- or down-regulation is also indicated.
